# NAD salvage pathway

Organism: Saccharomyces cerevisiae
Source: YeastCyc, ConsensusPathDB

Genes (11):
AMD2, HST1, HST2, HST3, HST4, NMA1, NMA2, NPT1, PNC1, QNS1, SIR2
